Disease: leukoencephalopathy with vanishing white matter
Species: Rattus norvegicus
Database: Rat Genome Database disease ontology annotations
Description: A leukodystrophy characterized by variable neurologic features resulting from deficiency in astrocyte maturation, including progressive cerebellar ataxia, spasticity, and cognitive impairment associated with white matter lesions on brain imaging with onset from early infancy to adulthood.
Identifier: DOID:0060868
Synonyms: CACH; CACH/VWM; childhood ataxia with central nervous system hypomyelination; childhood ataxia with central nervous system hypomyelinization; VANISHING WHITE MATTER DISEASE; vanishing white matter leukodystrophy
Parent terms: is a autosomal recessive disease; is a leukodystrophy; is a ovarian disease; is a Leukoencephalopathies
Child terms with annotated genes: leukoencephalopathy with vanishing white matter 5 (4); leukoencephalopathy with vanishing white matter 4 (1); leukoencephalopathy with vanishing white matter 3 (1); leukoencephalopathy with vanishing white matter 2 (1); leukoencephalopathy with vanishing white matter 1 (6)
Evidence codes: ISO sequence orthology; ISS sequence or structural similarity

Genes annotated directly (5):
- Eif2b1 (eukaryotic translation initiation factor 2B subunit alpha): ISO from CTD; ISO from ClinVar PMID:25741868
- Eif2b2 (eukaryotic translation initiation factor 2B subunit beta): ISO from ClinVar PMID:11704758; ISO PMID:11704758; ISO from CTD PMID:12707859
- Eif2b3 (eukaryotic translation initiation factor 2B subunit gamma): ISO from ClinVar PMID:16807905
- Eif2b4 (eukaryotic translation initiation factor 2B subunit delta): ISO from ClinVar PMID:11835386; ISO from CTD PMID:12707859; ISO from ClinVar PMID:15054402; 1 more
- Eif2b5 (eukaryotic translation initiation factor 2B subunit epsilon): ISO from ClinVar PMID:11704758; ISO PMID:11704758; ISO from CTD PMID:12707859; 1 more

Further genes annotated to more specific terms (2):
Arhgef6, Huwe1
